Organism: Mus musculus
Source: singleCellBase
Tissue: Bone

Markers, PMID 32494068 (4):
- Cd34 (CD34 antigen)
- Fcgr3 (Fc receptor, IgG, low affinity III)
- Kit (Kit proto-oncogene receptor tyrosine kinase)
- Ly6c2 (lymphocyte antigen 6 family memberC2)

Cell type: Mp, Bone
Papers: Mouse models of neutropenia reveal progenitor-stage-specific defects
